VDR
Homo sapiens, Harmonizome dataset ChEA Transcription Factor Targets

vitamin D (1,25- dihydroxyvitamin D3) receptor. This gene encodes the nuclear hormone receptor for vitamin D3. This receptor also functions as a receptor for the secondary bile acid lithocholic acid. The receptor belongs to the family of trans-acting transcriptional regulatory factors and shows sequence similarity to the steroid and thyroid hormone receptors. Downstream targets of this nuclear hormone receptor are principally involved in mineral metabolism though the receptor regulates a variety of other metabolic pathways, such as those involved in the immune response and cancer. Mutations in this gene are associated with type II vitamin D-resistant rickets. A single nucleotide polymorphism in the initiation codon results in an alternate translation start site three codons downstream. Alternative splicing results in multiple transcript variants encoding different proteins. [provided by RefSeq, Feb 2011] (NCBI Entrez Gene Database, 7421)

Link: http://www.ncbi.nlm.nih.gov/gene/7421
Set type: transcription factor
Association: target gene-transcription factor associations from low-throughput or high-throughput transcription factor functional studies
Measurement: association by data aggregation

Genes (2570):
TANGO6, NCKAP1, SEMA6B, TMEM41A, H4C12, SLC22A23, PPCS, XPNPEP3, ZBED8L, SERINC2, INPP4A, IL17RB, SYT11, VPS11, IFI6, HIRIP3, POLR2E, MAP1LC3B, SRD5A3, MAPK14, ZRANB2, ADGRE5, CDK12, SPAG1, PPIF,
DDRGK1, PAFAH2, PIK3CA, TMX3, CSTF1, TCP1, TOPBP1, PASK, MOGS, DZANK1, IER2, AUH, CFAP36, NSL1, LOC100130987, TIGD4, METAP1, HSPE1, HIPK2, CASP3, LDLR, ACTR8, DAPP1, SNRNP27, AUP1,
CDK5RAP3, STOML2, UBR2, MDP1, PLAT, FANCD2, WDR48, ACBD4, ATP6V1H, KANSL2, KDM4A, RPIA, GGNBP2, FYRD1, GLIPR1, PEX11B, PDE6D, HMCES, AGBL4, ZNF827, CAND1, KDM5B, H3C10, ALG10B, GPT2,
SMIM7, ZNF596, OTOF, SEC31A, RLF, RPS14, DYNC1LI2, TRIP4, DPYSL2, BHLHE23, TTC4, POGLUT1, CCDC97, CSNK1A1, STK24, CHD9, RPP40, ZNF569, ACTR6, COX7A2, PDE4DIP, GADD45B, MFSD6, SPAG5, IFT46,
OXCT1, CCT8, KIAA0232, CSPP1, BEND5, ITGB5, ITGAL, ACVR1B, MRPL24, CLPP, VPS13A, ZC3H7A, NDUFAB1, ORMDL3, ZNF414, FBXL19-AS1, CSNK1D, PRNP, ALG5, RPL23A, S100PBP, PDZD7, AIG1, CUEDC2, GOLIM4,
EFL1, CDC73, ABCA17P, ARID4B, SGO2, CATSPERD, PFDN6, NDEL1, POP5, MYRF, POLR3E, ZNF460, IFT20, DCPS, ERCC6L2-AS1, COX6C, IFI44L, TMED10, RIF1, PSMB7, ZNF143, RPL3, TAF2, ANKRD39, ABI1,
CENPU, CCDC134, BCS1L, ARL17B, SERPINB8, GTPBP10, CIPC, ULK4, RAB6A, OXCT2, SNHG5, NDUFS7, COQ8B, NR4A1, DCLK1, GSK3A, MIR766, PHLPP1, PLGRKT, MTHFS, ZNF585B, DBNL, NDUFB7, ECE1, PEX7,
RPL24, H3C1, MRPS25, SSBP1, PABPC1L, POLR3H, NSUN6, RABGEF1, SERP1, ST13, IQSEC1, TIFA, POLR3B, TMBIM1, MDM4, MAPK1IP1L, GARS1, RPLP2, CDC37L1, GAS5, GALK2, PDLIM5, NECAP2, ZNF689, MIR150,
CLIP4, SNHG6, DSTYK, WTAP, TMEM208, UQCRQ, WDR36, NFKBIA, CRBN, NOC3L, COQ10B, TMEM102, VCPIP1, SMARCD2, TTI2, IRF9, CKMT1A, PPP2CA, RNF139, NEDD9, NABP1, CBLL1, PSMD6, KDM3B, CD200,
CIAO2B, ZNF75A, CFHR4, PPIL1, HM13, RRP8, CD68, OCIAD2, C9orf85, BCAT1, UBR7, MKKS, AP3S2, SNUPN, CASP6, IDH2, ZNF219, PRAF2, AIMP1, SYMPK, ZBTB35, NDRG1, BAG4, SUB1, KLF12,
CCDC47, ZNF700, RBL2, NUP107, ZNF793, BCL9, TSHZ1, IPO4, CAPZA2, TRAPPC13, IL40, ZNF646, LGMN, NFKB2, SNX11, UBE2E1, ZNF141, TMEM128, ARSG, PARL, VIM, RTEL1, CEP350, EIF2A, BUD13,
HEMK2, CCAR2, ERN1, TMED7, CNOT1, MCM3, ZNF527, HAT1, VPS13C, HSD17B11, C8orf44, P4HB, TRIP12, DUSP10, RPL22L1, MRPL16, PES1, SLC25A46, SNRPD1, LOC148413, RLIM, STS, MUS81, CLIC6, ZNF784,
PIEZO1, HSPA9, B9D1, VPS13B, AP2B1, DYNC2I1, TMEM223, ZNF184, USE1, SINHCAF, RPS9, EXT1, CPPED1, ZNF419, FASTK, CTSZ, RXRB, PMVK, CYC1, ECH1, ZNF7, PTPN2, RAD9B, CWC25, FUS,
NRAS, ZNF805, ZHX2, PSMD12, GAS7, ME3, RPLP0, TBC1D19, TNFRSF17, PAIP2B, GOLM2, CCDC7, PSMA5, FBXW10B, HROB, DPH1, SPAG4, DRG2, NOP2, ABLIM1, RUBCN, AFG2B, XRCC1, DTWD1, TMEM14B,
PMEPA1, SPTLC1, FNBP4, TTC32, TXN2, CHAF1B, DCP1A, CSRP1, STAP1, IPMK, GPANK1, ZNF594, ADNP2, BACC1, CPSF1, METTL25, NFE2L1, UTP3, NMNAT2, RPS3A, MOB3B, ICE1, SCAMP1, HIF1AN, CCDC77,
SLC25A16, PRKAB2, MRPL27, PSPC1, BLOC1S5, RMC1, RAB8A, TRERF1, TNFAIP1, ADK, TAF15, SNORD12C, ZNF43, TUFM, RCC1, POLR1H, CD274, VAPA, ICE2, LMAN2, CNPY4, SEZ6, H4C3, PIGV, FOXN3,
RBIS, COPS7B, ACO2, ACTR10, G3BP1, ARHGAP15, PTP4A1, NOL10, TRAM1, NAA35, CLTC, H2BC11, RPS7, KPTN, CLK3, RBM25, AATF, IFT172, SLC25A17, ASAH1, CHMP4B, JPT1, CACTIN, YWHAE, BTRC,
IGFBP7, TM7SF3, SNTG1, BTG1, MEX3C, ERAL1, DDX50, ISM1, TRPM7, CMIP, FANCM, EIF4G2, PKD1L1, ZNF148, POP4, MTMR9, ZNF583, KANSL3, TNR, DDX39A, H4C6, MMACHC, SHF, LRRC41, CYRIB,
NOTCH2, AGFG1, PGK1, LRSAM1, IER5, AP5S1, ZNF609, KDM3A, ANXA2P2, FKBP7, ZNF718, PDCD4, MICOS10, ZNF791, YY1, CDK5RAP2, NDUFB1, CCDC25, TMEM156, MRFAP1L1, WDR54, TFRC, CREBL2, SNAPC5, HMGXB4,
ATG2B, RWDD1, FAM209A, GALNT2, ZKSCAN5, RBM15, TRNAU1AP, SBDSP1, ZNF24, RPF1, RPS6KB2, C19orf48P, SNORD104, PARK7, VTRNA1-1, USP36, MTFP1, LONRF1, WSB1, IBA57, RGS9, SUGCT, RBM8A, PSEN1, ALS2,
SNHG7, CABYR, TERC, FAM13A, FCHO1, TINF2, BZW1, TSEN34, ZNF517, IVNS1ABP, CLDND1, RASA4CP, SLC60A2, SUPT3H, MLH3, INTS8, GLIPR2, SEC22C, SCAND2P, TCERG1, NEK1, POLR2C, RFC2, CSTF2T, APCDD1,
CDK10, LIAS, PTMA, UTP25, TBL2, PEX12, TRIP11, RPS23, LACTB, JPX, HSPA13, ZNF644, CDCA3, PFN1, LIAT1, CTSS, BCL2L1, APBB3, CCDC66, OST4, TRIM41, DDX19A, SRSF7, ABCA5, UQCRC2,
SNRPG, SEPTIN7P2, BRMS1L, DMRTA2, EIF4A1, GPD1L, SNX5, PKN2, FAM168A, PLK3, NPRL2, IGHMBP2, HSD11B1, LOC283922, ISG20, TMX1, KIFC1, TSFM, TRDMT1, DERL1, ZNF3, TIGAR, FLJ36777, LAX1, DOHH,
LRCH1, STX16, SMG8, BMAL1, ARHGAP12, CDV3, DHX8, RELL1, C2CD5, DNPEP, EPN1, CCNA2, CHD1L, SNRPE, IFI27L1, ETV5, ESYT2, IWS1, GABPB1, RAB29, RBSN, EPM2AIP1, ALDOA, ITPK1, ACTR3,
IQSEC3, MRPL10, RPL7L1, TRAF3IP3, ELOVL6, MAT2A, CNOT10, GOLGA4, ACTR5, GEMIN6, H2AC15, TMEM243, CDIPT, ATP6V1B2, UBAC2, SAT1, ZBBX, ANKRD37, EIF4EBP3, TOB2, FBXO22, NLN, CNIH1, NFXL1, MEF2D,
CDC42, SLC38A9, GPN1, PDCD6, CCL4L2, COA6, STAMBP, PMS1, INTS9, BNIP1, ZNF664, RANBP6, TIMM22, PLXNB2, RP2, UBB, RIBC1, PPP1R10, PSME3, CEP85, CDK5RAP1, PREB, SCYL2, ATP6V1C1, DMAC2,
BNIP3, TIGD1, SF3A1, RBM27, SDCBP, IZUMO4, ELF4, MBD2, GABPA, CDKL3, TTC33, PPP6C, NME1, ZNF616, MATCAP2, PYM1, CLCN7, LRRC23, GTF2F2, TRIP13, MTF2, RPS11, ERGIC2, PCNX4, MLH1,
EIF5A2, RALGAPA1, SLC25A39, YIPF4, DORIP1, SIRT4, SP100, ZNF426, COIL, MTIF3, PRPF18, TLE3, RANGAP1, TOMM20, SEC61B, VHL, ZC3H6, ACOX3, TM2D1, BLTP2, NTAQ1, ACADSB, LSM4, NDUFA13, SDF2,
TMED5, CILK1, INSIG2, PGAP2, RFX3, THEM6, YTHDF2, TMEM69, SMPD1, WDFY2, KPNA6, GNG7, BAG3, CHCHD5, DYNLT1, EEPD1, PPP1CB, AQR, ASNSD1, BCAS2, RPL10, STX8, BLCAP, PPFIBP2, CHD1,
GALNT5, CARS1, DMAP1, ZNF552, NELFA, PRRC2C, CAB39L, MINDY2, WWOX, CFAP70, NEDD8, EIPR1, MTX2, TOX, VPS13D, C1QBP, AFF4, ZCCHC4, INO80D, SH2B3, DVL2, U2SURP, OTUD6B, ZKSCAN1, PIK3R2,
RPL36, VPS4B, PPM1A, PSMB5, KARS1, REL, FAM53C, ACSL4, ARMH3, CMPK2, PCID2, TSPOAP1, MCM4, LOC153684, GOLGA5, CALM3, SUPT5H, NASP, S100A13, CCNT1, DNAJC2, H3C3, UBA52, LOC652276, CIAO3,
APBB1IP, VPS52, PSMG2, NDUFA11, CALU, CDK11A, FAM167A, EIF3F, SEC13, GRWD1, MIR92B, ZKSCAN4, POU2F1, TBL3, RPL26, SECISBP2L, RGL2, DHX36, FRS2, MED11, PIGU, GFOD2, TBCB, SLC35A5, DNAJB12,
SLFN11, ZNF584, STIM2, DHRS1, DAAM1, SLAMF1, C10orf88, NFX1, HIGD2A, CISD2, PRR14, CHD7, SUDS3, LNPK, METTL1, FECH, GIN1, ACSL3, H4C2, FRG1, MEA1, LOC93622, SLC33A1, PAK1IP1, MED4,
ADAM17, PCF11, ZNF350, INTS12, NOP14, ZNF335, CAMKMT, HERPUD1, TIMM17B, KLHL20, PTPRC, IFI44, ELL, HS1BP3, AP1S2, NAT10, RNF7, HNRNPA2B1, WASHC2C, SNX12, PDXDC2P-NPIPB14P, SCLY, KDM1B, RAB1A, USPL1,
RPL21P28, JOSD1, CNPY3, KIF18A, EXOC7, SP2, ANTXR2, SMARCC1, FGF14, ARL6IP6, LY75, RAP1A, ZSCAN16, CCT6B, SCUBE1, PTRHD1, KIF22, RPS6KA5, VRK2, TENT5C, CNEP1R1, FNIP1, THEMIS2, RWDD3, PCGF1,
USP21, RNASE6, PRR11, ZER1, SMIM14, CLEC2B, ACAT1, ZC3H3, SNRPB2, ATXN3, PPM1K, JUND, RPP14, GFPT1, SPCS3, IL6R, MRPS23, SF3B6, ALKBH3, NCF1C, LRRC47, CWC27, IPO13, INKA1, CORO7,
NOTCH2NLA, RFFL, SENP2, SLC25A32, ACTR2, ANKS1A, SRP9, PLK4, GFI1B, EXOSC9, RBM42, KDM8, SLC35H1, PTBP1, TMEM140, TRMT1, HADH, CCDC138, NKAPP1, PDE7A, GET3, TMEM245, CDK17, NEURL4, NEFH,
ZNF773, BBS12, DHDDS, DDX55, MRPL48, GLI3, CAMK2D, ARK2N, FRMD4A, PPP1R15B, H2BC8, USP19, PET117, TAF11, TRIM38, DDX60L, MDC1, SLC39A3, TNFSF4, ATP7A, FASTKD4, LOH12CR2, SYCE2, MED13, RRM2B,
UBE2J2, PAN3, AIRIM, EXOC8, KDM5C, RFT1, SCAND1, ZNF568, POLR1F, COX20, ZSCAN25, RNF123, ZNHIT3, PTGER4, PCMTD1, BRIX1, MRPS11, PPP1R15A, AP3S1, SLC25A4, CCDC85B, CCNC, SREBF2, RAC2, SAYSD1,
SFXN3, MYO9B, ANAPC7, TRIM39, MRPS33, MICU2, GLOD4, GPAM, TDP1, GRK2, H2AC18, PISD, PARP11, TTLL4, IFT56, METTL16, VDAC2, IKZF1, MRPL40, LEPROTL1, MAPDA, NUBP1, ZNF451, NAA16, CENPL,
DYNLRB2, TRAPPC3, RPL32, ABT1, SERPINB1, FBXO8, TBC1D3, SRI, RPPH1, RPP25L, GLB1, TIMM17A, C18ORF21, SLC25A51, RACGAP1, UBE2G1, CELF2, EPSTI1, RPL19, ABHD18, PARP10, EIF1AD, CAPRIN1, STAM, PSMA6,
SLC68A1, PFDN2, LUC7L3, TTC5, ACAD11, FASTKD2, RPL10A, AAR2, TMEM150A, CLPTM1, SLTM, MRPL38, TM2D3, TVP23B, DBI, DMAC1, ZCCHC9, CCT7, KHNYN, BLOC1S4, LRPAP1, VAMP4, HBS1L, ZNF394, HAVCR2,
GOSR2, DHCR7, ZNF687, PELI1, TRMT13, AAGAB, MED27, LBH, ZFAND2B, SERINC3, PRDM8, ADCK5, SLC44A2, ORC2, EFNA5, KCTD2, ITM2C, AMDHD2, ARMC1, CBY1, BCL7B, ATF2, DNPH1, TLR10, ZNF490,
STRADA, PSMA1, SORCS2, HMGCS1, B4GALT3, SWSAP1, RPRD2, U2AF2, CD2AP, TMEM116, MTDH, SPHK2, CREM, NUP85, FAM133B, CENPA, ANAPC1, RNPS1, TRMT1L, ITGB2, SEL1L, RBM12B, IMP4, NAA60, GOLGA7,
CMTR1, USO1, RSBN1, C16orf54, SPATA13, BICDL3P, SREK1IP1, ICAM2, TRUB1, CEP19, THAP2, ZC3H10, PGM2, PIGG, CGAS, NUFIP2, CEP120, WWP1, CSTPP1, MRPL53, FOSB, CTCF, DSCAML1, INSIG1, MRPS10,
HPS5, HCG11, METTL18, MINDY4, DRC10, NR4A2, TACC3, ZFAS1, FAM227B, NOP53, SZRD1, CRYZL1, XKR6, DESI1, BECN1, MAGOHB, ECD, LTC4S, NFYC, C8orf33, BZW2, RBM39, PON2, NPM1, RNASEK,
SNORA56, P2RY8, SAMM50, SACM1L, INTS5, THNSL1, TMEM230, UNC45A, FBXO31, KLHL28, LAP3, ZNF546, SNX18, COPS4, SNHG20, SERBP1, ATRX, ARHGDIA, MIR1281, DDX47, TPGS1, ATG101, RELCH, NAP1L1, LYRM4,
SLC37A2, DHX40, MZT2A, RRS1, PBXIP1, CXorf58, SNRPD3, RAB37, LAMP1, TAPBP, PPIH, TMEM8B, PITPNM2, UFL1, OXNAD1, RBM45, CDAN1, FLCN, CCDC86, GMCL1, RPL7A, FLJ36000, UBE2L3, DNAJC25-GNG10, COPS3,
SLC39A9, MCL1, TRIAP1, TOR2A, NDUFB5, H2AC6, MED26, MED1, CCNT2, ARL6IP5, DPM3, RGPD8, TNPO3, SLAIN2, TMUB2, CD47, ANAPC10, RPL13, CD6, TIMM21, WDR83OS, MTAP, CCDC142, PRKRIP1, PPP4R3A,
PGBD4, KHK, INTS10, MAU2, TMEM39A, THSD7A, UBL7, TYW3, STAM2, SLC5A3, MRPS31, ADSS2, ASAP2, CAB39, NDUFA12, GOLGB1, TMEM101, NDUFA9, LRCH4, GPATCH2, NCF1B, LTA, VTA1, DRG1, RBM47,
DET1, C6orf62, COPS5, MRPL12, CD38, SIRT5, SUMO1, MRPL58, NDUFB3, PRR14L, RALA, TRUB2, CDC45, HIRA, HOOK2, ATOSA, DEF6, SLC10A7, TBCC, PPP1R35, EIF3G, TMEM106C, FBXL3, PSMD5, SRRD,
PRMT9, ATG4B, SP110, PSMB10, MID1IP1, ABHD5, HLA-E, HYPK, MYL12A, JUN, MGAT2, C6orf89, DYRK1B, ALG10, XRN1, SMC2, HSPA4, LY9, NIPBL, WBP1, PPP1R2, COX5B, ZC3H13, OTUD3, AP3B1,
MAML1, NCAPD2, ESS2, DNM1L, NARS1, TMEM222, SLC39A10, CEP95, EFCAB14, TUBD1, MTERF4, WDR7, CLN5, YPEL5, H2AX, SCAF11, ARPC4, PRKAG1, SNORD42B, PSMB4, ICOS, C12orf60, NACA, TIMM9, R3HDM1,
ERMN, ILK, XXYLT1, AP4M1, IQCN, TRAPPC4, CDCA7L, H4C11, PPIL4, SUCLG1, CALM2, HNRNPC, TECPR2, ZNF770, ATP5F1E, TRIB1, RBM34, ATP6V1G1, CSTF3, FBXW7, LYRM7, C1orf56, THOC3, ABCD2, SFI1,
STARD7, IFIH1, PTEN, DDX28, PGP, DNAJA3, PIM3, DGUOK, MRPL44, FNTB, WDR24, NKAPD1, DUSP11, CWF19L2, NHLRC3, SEC22B, SCYL3, CCDC117, DCAF1, HELZ, ELL3, HSPA14, H1-4, ZC3H11A, SNORD139,
ALAD, TLNRD1, SPTY2D1, GNA13, TBP, MAPKAPK5, TRIR, FAM117B, VAMP1, LOC151174, NBPF8, PRDM10-DT, CPEB2, NSA2, RPS15, EIF3B, EEA1, HNRNPA0, HSPH1, NCKIPSD, HNRNPH3, CHD6, MRPS21, DPH3, FDFT1,
ATP6V1F, LTN1, BPNT1, AHSA1, CDK13, CRKL, LRIF1, UBXN8, MKRN2, MOAP1, RANBP9, DGAT1, PPARD, STAT1, RBMX, MAPKBP1, RPS19BP1, AMD1, SMNDC1, NFKBIE, ZC3H8, TRPV2, TMEM167B, WASF2, SRP72,
CCDC174, TSNAX, UBE2D4, EMC4, PBX4, SYS1, POLG2, KIF13B, SRGN, WDR43, LETMD1, ALG13, TNFSF8, CDK5, NR3C2, RAD51AP1, PCBP2, HIF1A, H1-2, CYP19A1, TGOLN2, RPUSD2, EFTUD2, MED15, RNF10,
TMX2, RANBP2, MIR646HG, AASDHPPT, ZNG1F, PLEKHA1, TCTN3, INTS4, CCNL2, RNF38, SUMF2, ZFPL1, MYCBP2, CDK6, DLGAP1, TBC1D20, RPS27A, HCFC1, CLEC16A, NCOA3, CEP290, ZNF763, COQ4, METTL13, FEM1A,
H2AC21, PPAN-P2RY11, GTF2F1, ZNF292, KIF1C, PTDSS1, LINS1, ADGRL4, PDK3, GIMAP5, DDTL, RGS14, SLC39A13, C19orf53, H2AC20, EMG1, COPA, BSCL2, SLC3A2, THYN1, UPF2, UBE2W, METTL3, RAD17, ATG9A,
AAAS, TSN, HNRNPH1, TSLIG3B, APH1A, ZNF598, NPC1, MED25, PFAS, GK, MMADHC, NSUN5P2, AP1G1, RABEPK, UBQLN1, H2BC17, CRY1, CHD2, RB1CC1, MTFR2, DUSP2, VDR, ATP5ME, VTI1B, CNOT6L,
MBD5, LMBRD1, SYAP1, XAB2, RAF1, HCN3, AMZ2, RIPOR1, SLC20A1, MRPL3, STOML1, PSMB1, CHMP1B, PKHD1, SUPV3L1, ARIH2OS, CCT4, SART1, HNRNPA1, RUFY3, MRPL35, FBXO32, OS9, PPP1R7, HAUS2,
RSPH14, TNPO2, ZNF267, TOP3B, MNT, RPS6, SIKE1, ABCA7, CCL4, ADSL, COG2, DDX31, PABPC1, RGL1, SYTL3, IRS2, ZNF484, TNFRSF14, FADS2, ARL17A, ZNF207, SPOP, ISY1, CUTA, MRPS14,
MAP9, CD248, RPL29, RPL27, YME1L1, NUP155, TMA7, COPB1, SREBF1, RPS5, PSD4, SF3B5, RELT, DDIT3, MYH9, IFT122, TOMM70, BNIP3L, TIPARP, TMEM18, PSMB6, TP53, CCL22, MFAP1, H2BC15,
AKIRIN2, TSPAN2, KLC2, SLC33A2, RPS26, POLR2A, H2BC5, INTS6L, RPS27, NAF1, C3orf38, STXBP4, EP400, UBC, AFF1, HERC1, SELENOH, USP2, DNAJB1, TUT1, CHAC2, MAPKAPK2, PRPF8, CXCR4, RSAD2,
TMEM170A, FIRRM, APOBR, ABCA11P, IFIT1, TBPL1, IREB2, PNPO, SCARB2, RAD1, LINC01465, TBC1D5, SLC5A4, RRP15, RNF216, RNLS, TET2, KIAA1143, ZMIZ1, FLT3LG, STK11, MKLN1, TRMT11, ATL2, DOK2,
UBE2Z, FAM53B, UQCC1, HNRNPA1L2, SH2D2A, SRSF11, DYNC2I2, PHC3, TMEM175, THAP7, GNB2, ENDOG, KCNN4, SNHG9, DNAJB4, MRPL13, CIRBP, MFSD12, KCNIP1, NLE1, ING3, FRS3, RMND5A, GNG2, MYG1,
MFSD11, GATB, HLA-DMB, PIGM, RPL5, ANP32E, TRAPPC8, FBXO38, CDC5L, CLK1, EXOSC7, TMEM68, FARSB, HAX1, TRMO, JRK, SLC30A5, PTPA, TPRKB, PUDP, CCNK, PYGO2, PRKN, ARHGEF2, EYA3,
NOCT, DYNLT4, UBE3B, LAT2, TSPYL2, BET1, ABCF2, ZFAT, PSMD9, SCML4, FAM76B, ATP5MF, ACYP2, KPNA5, PPP1R11, SLC2A3, LIPT1, KXD1, EED, C6orf120, SULF2, PNISR, TMCO1, MCOLN1, TIMM10,
TRPC4AP, CEP170, FICD, ZWILCH, DNAJC21, NIFK, HLA-B, NUDCD1, PTCD3, ESCO1, UBXN2B, IFRD2, ATP6V1D, RETREG2, TFPT, CCL4L1, RBM6, CHMP7, ITSN2, CD69, PPCDC, BKGD, RPL12, SNX30, SPAG16,
SUGT1, ACP2, RFXANK, ZNF586, PRCC, RAB18, SSU72, NAA15, H2AJ, COPS2, RPL26L1, ZNF576, CARD11, SRSF5, WDR1, TRMT10C, MED29, TAF9, KLF3, EAPP, XKR9, RUVBL1, VASH2, ACADS, POLR1C,
PRMT5, DCAF13, RNF138, SAR1B, TMA16, KAT2B, BRWD3, CDC16, SERTAD2, PHGDH, NUP43, ETFDH, NOP10, ZNF397, ADHFE1, ING1, ZNF789, FBXW9, DDX20, MAN1A1, NDUFA6, NUDT18, TLE4, JMJD4, MED28,
RNF5, PRORP, CDON, RPL23, COMMD6, TRIM56, SF3B3, RPL38, GBA1, POLR2J3, BLZF1, SSB, CPLANE2, CAST, C4orf33, PPTC7, AIM2, ELP5, NKIRAS2, RGS3, EBF3, SDC1, NOL11, BCL2, NAPSA,
TMEM67, PRMT3, TBXAS1, PPM1G, MRPL54, CEP44, SPATA24, RTN3, CYCS, VMA22, STRIP1, NMT1, RABEP1, FOXK2, CTU2, TRAPPC2B, TMEM192, SLC16A6, DUS2, MTIF2, LGTN, BBS1, SRSF6, NUDCD2, PAF1,
DCDC1, ATR, POLQ, MCM9, NAGPA, BRPF3, SIRT6, CNOT11, RPL31, ENPP2, ZNF26, GSTO2, MPLKIP, SNORD52, ABRAXAS1, COMTD1, YLPM1, MIR663A, NCOA4, CRLF3, TPR, ZNF473, TIA1, NOP58, RAPGEF6,
ZNF345, TNIP2, SMARCA5, CRIP1, SCP2, ATF1, COA1, KRR1, SEMA4B, IL21R, NOL12, MRPL34, PIP5K1B, SF3A3, SQLE, CIRSR, TEDC1, DNAJC16, POLR2M, PAX5, CKAP2, PTPN4, ATG5, TARBP2, AKAP8,
ZNHIT2, MICOS13, MRPL30, NUP58, EEF1B2, DDX41, PDCD2, ATP5MJ, SLC9A7, GINS4, MLLT11, NARF, ARPC2, FKBP1A, PPWD1, USP42, NOSIP, BPGM, SNORD54, NAA80, ROPN1B, CDC123, TEFM, PARPBP, FGF9,
ZNF614, PSMC4, VPS9D1, LIMD2, GAGE13, KRT35, ATN1, STAP2, WDR53, RTCA, ZMYM6, RABL2B, EMC3, GPHN, PDS5A, ATP5MG, FSTL4, ENTPD7, SPATA2, SLC39A8, CBR4, FAR2, CFLAR, HMGA1, CLTA,
EIF4A2, SIRT1, VCPKMT, VPS4A, DIAPH1, LSG1, SLC7A6OS, GPR19, IRF5, VSIR, MAEA, NEGR1, NUP42, DCAF7, ARID4A, ZNF263, ADD1, TP53BP1, SUPT4H1, ELP6, HEATR5B, DBIL5P, RPL35A, EIF2S1, CACNA1C,
NCAPG2, UVSSA, RMRP, NCOR2, H2BC9, ZNF846, NSUN2, EFCAB7, CCPG1, ZBTB49, JUNB, RSL24D1, QTRT2, SNX8, ANXA2R, SLX1A, ZMAT5, HNRNPUL1, NCAPH2, MBNL2, RBM4, CD320, RAD51, OR1F2P, PRKCSH,
CCNL1, CAMP, NRBP1, RBM28, GART, EPRS1, SPRYD4, TNFRSF10A, JMJD8, TOLLIP, NDUFB6, NEK10, CUL9, MRPL19, SRRM1, DENND6B, UBE2A, SLC35D4, CDKN2D, THAP9, PRR19, WARS2, PAPSS1, SERTAD1, ARHGEF28,
STAT6, MKNK2, ANP32A, NVL, BMP8A, MRTO4, KHSRP, TMEM168, WDCP, PSMC6, FBXO24, PPIL6, EBAG9, RPL13A, KLC4, WHAMMP3, ATP6V0D1, MAX, DNAJB14, HMGB2, POP1, H2AC8, TARS2, EPCIP-AS1, GEMIN4,
HSP90AB1, ZNF271P, NOC4L, EVI5L, UCHL5, BMP8B, PPP2R3A, ZNF461, SNRNP70, RTTN, MRPS28, RPL37A, H4C4, SLIRP-OT1, MED6, TMEM134, SRSF3, KBTBD4, RNF41, CDC27, TM9SF1, LOC100128164, ZBTB25, RALBP1, MDM2,
RBM48, ZBED5, TNRC6B, MGME1, NKAIN2, C1orf35, THOC1, SH2B1, GCC2, XYLT1, TOX4, NUF2, USP1, C1GALT1, NKIRAS1, CKS1B, MRPS18C, AKR1A1, CFAP410, ZNF675, TMEM71, KAT7, PSMC2, DUSP1, HSD17B2,
MIR632, NDC1, TACO1, AKIRIN1, PDE12, HPF1, KPNA3, CHMP5, IRAG2, TMEM106B, SHLD1, SNAPC2, PRPSAP1, RINT1, PARP3, PPIB, ZNF217, WDR73, MBTPS2, HMGN4, SYCE3, SRRM2, LANCL1, MAP2K1, EIF4B,
TNFSF10, H2BC7, RSAD1, NUP133, ZNF839, CYP24A1, KCTD5, TTC14, COMMD7, CYTH4, DCAF5, PRELID3A, FARSA, POLR1HASP, ABCB8, ABTB2, CRTAP, RBM22, SNHG8, AFG3L2, SFT2D3, MRPS6, WDR75, RSRP1, RUNX3,
CETN3, DCAF6, KLF13, BCLAF1, SCFD1, C17orf75, OSTC, NBR1, IMMT, PTPN22, TBC1D25, SFPQ, CEP192, SRPRA, SPG11, NCLN, PHF8, PIK3C2B, REXO1L2P, CRELD1, H2BC26, WDR97, KAT5, CDCA2, CASC3,
GCA, TSLIG1, PFDN5, IRF8, MRPL52, VPS72, TMEM169, SPECC1L, PEX3, TXNDC11, PABIR3, RIPK2, H3-3B, NMI, TUBB4B, THSD1P1, ZBTB40, PAICS, RABL3, H2BC14, AASDH, SRSF2, PUS7L, TSC1, GDI1,
TMBIM6, SNHG15, RANBP1, ZNF589, FRA10AC1, WAC, VPS29, MED16, CUL7, MTRF1, IFITM1, PTK2, CHL1, USP30, ACSL1, EFR3A, GAR1, RAB1B, ABHD17A, MED31, HIVEP2, COX16, LUC7L2, IRAK2, ATF4,
EIF3E, TBC1D17, NUP54, NCAPG, TMEM184C, SMARCAD1, NDUFAF1, CFDP1, SPICE1, RSF1, MIR639, EXOSC5, RAD54L, GPR137, URM1, RABGGTB, NAGK, TCP11L2, SH3GLB1, CD79A, KNL1, IFT57, TMEM105, RPS19, CLN3,
ATG16L1, ZNF555, ASCC3, KIN, DUX4, TSLIG3C, WDR4, CHIC2, ZBED11, ZNF134, AP3M2, SLC25A45, IMPDH2, PARP2, B3GNT2, PIBF1, CLMN, RIPOR2, HEMK1, DNAH7, STXBP3, TMPO, ELP3, EPC1, FADS1,
PSMD8, GUSBP1, PEX26, SSH1, MSMO1, SLC7A6, CPEB4, GLT8D1, C8G, SNRPB, CRADD, EIF2S2, SNRNP35, MAP3K19, ELP2, ZNF227, DCAF10, SIRT2, SFSWAP, DNAJA1, COX7B, RMI1, SLC35B2, BOLA1, PSAP,
IL2RG, PSMD13, BRF2, CKLF, MIR1538, NOL7, SP140, ZNF721, MRTFA, AHCYL1, YTHDC1, SNX14, SLC38A2, LYSMD1, ATP9B, RPL39L, CDK7, GTF3C3, BDH2, AURKAIP1, TRNT1, ADAT2, AGPAT1, NUDT9, THAP8,
FOXK1, WDR55, NECAP1, DPP8, ANAPC2, TAP1, ARF4, SLC25A44, TYW5, TYW2, ZNF518B, PSMG1, NOLC1, AP2A2, KDM1A, RBM15B, SLC25A40, PSMD11, DOLK, NCK2, BBIP1, ROCK1, GTF2B, DDX12P, LAMP3,
ZNF251, RNASEH1, EIF1B, TRMT61B, WDR81, FAM216A, ARL8B, PIGB, ADPRS, KDM7A, TLR6, LRIG1, CMC2, BTLA, ZCWPW1, C3orf52, ZMYND8, PCCB, UBXN4, FOXN2, SLC25A20, RSRC1, DPY19L4, PHYKPL, NCBP3,
MIB2, LOC728392, TSPYL1, SNHG32, THUMPD1, CNOT6, EDC4, NOL8, C1GALT1C1, MIPEP, PTAFR, GPR132, SCARNA2, ZNF548, MAGI3, CCDC124, SPAG7, TOMM6, PINX1, HSCB, PIH1D2, RNF125, HDAC2, ZNF554, MED20,
FEM1B, NUP35, METTL23, TUBA1A, BAG6, SMARCA2, P2RY10, RBX1, UTP23, IKBKB, CD86, COQ9, GFM1, MORC3, NOA1, CHPF2, ZNF837, ARAP1, SNX1, AFTPH, GABPB2, GTF2H3, DDX1, RCSD1, PNO1,
ALKBH2, FBXL9P, SARAF, CEP63, EIF3H, HCP5, NSUN3, RRAGA, MCFD2, SLC25A3, SH3BP5L, MDH1, FBXO45, DCTPP1, PEX39, RPS21, RPS20, SGF29, SNHG11, NR1H2, ZNF354A, HERC5, ZNF260, TMEM131, PPP1R8,
PGAP3, MPPE1, ANKRA2, ODC1, VIPAS39, PLEK2, RPL41, DNAI7, MPND, VPS37B, PEMT, ENOSF1, GXYLT2, RAD51C, BMS1, FMC1, PHAX, ARRDC2, PSMD1, HECA, AFG2A, BACH2, TRIM52, CABIN1, HYCC1,
TMED1, INO80C, RNF6, TIPIN, ZSCAN12, GPR108, FAM50B, ARPC3, RBL1, ARID5A, PAQR3, RGPD5, CACNA1D, BUD31, SLC35F5, ANKRD46, HTT, YTHDF3, FAM66B, RAD23A, SFT2D1, PABIR1, AARS1, ANGEL2, ADPGK,
ZMPSTE24, DCLRE1B, POLD1, POC1B, PRKCH, TRIM4, SH3TC1, JMJD1C, RNU4ATAC, TESPA1, DDX18, PLB1, POLR2J, HADHB, RTRAF, MED30, B3GLCT, DNAJB9, CR2, ZNF564, RPL37, PRR29, CTDSPL2, PMPCB, RUVBL2,
LPAR1, LSM10, MRPL51, N4BP2, VPS25, INO80B, DRAP1, HMOX2, YJU2, CD80, TRAPPC12, NLRC5, PRDM10, CHP1, MED23, WDR33, INSR, PNN, SLC25A53, CSDE1, DUSP5P1, SUFU, TSPYL4, RPL36AL, ZNF408,
SNRPF, COQ2, TMEM254, SARNP, DDIT4, ERCC5, PRPF6, RNU11, PNPLA8, SYF2, SMCHD1, SEC23IP, SETD7, DNTTIP2, BCKDHB, SCAMP2, SLC66A1, STAG3, GPKOW, SNU13
